# inflammationinduced

Organism: Homo sapiens
Source: Harmonizome dataset GeneRIF Biological Term Annotations
Set type: biological term
Association: gene-biological term associations from literature-supported statements describing functions of genes
Measurement: association by literature curation

Genes (23):
- ABCC1 (ATP binding cassette subfamily C member 1 (ABCC1 blood group))
- AGER (advanced glycosylation end-product specific receptor)
- APAF1 (apoptotic peptidase activating factor 1)
- BRCA1 (BRCA1 DNA repair associated)
- CDK5 (cyclin dependent kinase 5)
- FN1 (fibronectin 1)
- HAMP (hepcidin antimicrobial peptide)
- HMGB1 (high mobility group box 1)
- IL10 (interleukin 10)
- LEP (leptin)
- LYVE1 (lymphatic vessel endothelial hyaluronan receptor 1)
- MBL2 (mannose binding lectin 2)
- MTDH (metadherin)
- NFKB1 (nuclear factor kappa B subunit 1)
- OCM (oncomodulin)
- PROC (protein C, inactivator of coagulation factors Va and VIIIa)
- SNAI1 (snail family transcriptional repressor 1)
- SSTR4 (somatostatin receptor 4)
- STAT3 (signal transducer and activator of transcription 3)
- TIMP4 (TIMP metallopeptidase inhibitor 4)
- TLR2 (toll like receptor 2)
- TLR4 (toll like receptor 4)
- TNF (tumor necrosis factor)
